Set: CDK7
Organism: Homo sapiens
Source: Harmonizome dataset KEA Substrates of Kinases
Set type: kinase
Association: substrate-kinase associations from low-throughput or high-throughput phosphoproteomics data
Measurement: association by data aggregation
cyclin-dependent kinase 7. The protein encoded by this gene is a member of the cyclin-dependent protein kinase (CDK) family. CDK family members are highly similar to the gene products of Saccharomyces cerevisiae cdc28, and Schizosaccharomyces pombe cdc2, and are known to be important regulators of cell cycle progression. This protein forms a trimeric complex with cyclin H and MAT1, which functions as a Cdk-activating kinase (CAK). It is an essential component of the transcription factor TFIIH, that is involved in transcription initiation and DNA repair. This protein is thought to serve as a direct link between the regulation of transcription and the cell cycle. [provided by RefSeq, Jul 2008] (NCBI Entrez Gene Database, 1022)
Link: http://www.ncbi.nlm.nih.gov/gene/1022

Genes (21):
- AR (androgen receptor)
- CDK1 (cyclin dependent kinase 1)
- CDK11B (cyclin dependent kinase 11B)
- CDK12 (cyclin dependent kinase 12)
- CDK2 (cyclin dependent kinase 2)
- CDK4 (cyclin dependent kinase 4)
- CDK6 (cyclin dependent kinase 6)
- CDK7 (cyclin dependent kinase 7)
- CILK1 (ciliogenesis associated kinase 1)
- E2F1 (E2F transcription factor 1)
- ESR1 (estrogen receptor 1)
- LASP1 (LIM and SH3 protein 1)
- MCM2 (minichromosome maintenance complex component 2)
- NR5A1 (nuclear receptor subfamily 5 group A member 1)
- PCGF6 (polycomb group ring finger 6)
- POLR2A (RNA polymerase II subunit A)
- POU2F1 (POU class 2 homeobox 1)
- RARA (retinoic acid receptor alpha)
- RARG (retinoic acid receptor gamma)
- SMAD1 (SMAD family member 1)
- TP53 (tumor protein p53)
